mannose transmembrane transport
Gallus gallus, Gene Ontology annotations

The process in which mannose is transported across a lipid bilayer, from one side of a membrane to the other. Mannose is the aldohexose manno-hexose, the C-2 epimer of glucose. The D-(+)-form is widely distributed in mannans and hemicelluloses and is of major importance in the core oligosaccharide of N-linked oligosaccharides of glycoproteins.

Identifier: GO:0015761
Parent terms: is a hexose transmembrane transport
Aspect: biological process
Evidence codes: IEA electronic annotation

Genes annotated directly (1):
- SLC5A10 (solute carrier family 5 member 10): involved in, IEA
